Organism: Homo sapiens
Source: Rat Genome Database disease ontology annotations
Evidence codes: ISO sequence orthology

Genes annotated directly (1):
- GSR (glutathione-disulfide reductase): ISO PMID:19107871

Disease: hemorrhagic cystitis
A cystitis that is characterized by dysuria, hematuria and hemorrhage located in the lower urinary tract.
Identifier: DOID:0050859
Parent terms: is a cystitis
